D[Orn4,Lys8]VP
Homo sapiens, Probes & Drugs

Targets (4):
- AVPR1A (arginine vasopressin receptor 1A): biochemical pActivity 5.55
- AVPR1B (arginine vasopressin receptor 1B): cellular pActivity 9.35
- AVPR2 (arginine vasopressin receptor 2): biochemical pActivity 7.29
- OXTR (oxytocin receptor): cellular pActivity 7.66
